# Meningococcemia

Organism: Homo sapiens
Source: Enrichr library Rare Diseases AutoRIF ARCHS4 Predictions
Set type: genes associated with a disease
Resource: https://amp.pharm.mssm.edu/geneshot/

Genes (200):
ABCB11, ABCD1, ACSL1, ACSM5, ADGRE2, ADH1A, ADH6, ADORA2A, AFM, AGXT, ALB, AMBP, AMPD3, ANG, ANGPTL3, AOX1, AP5B1, APOA5, APOBR, APOH, AQP9, ARAP1, ARG1, ARHGEF11, ASGR2,
BCL3, C1RL, C2, C3, C3P1, C4A, C4BPA, C8A, C8B, C9, CASP5, CCRL2, CD302, CD4, CD68, CEBPB, CFB, CFHR2, CFHR3, CFHR4, CFHR5, CHST15, CPB2, CTDSP1, CTSS,
CTSZ, CXCL16, CYP27A1, CYP2C8, CYP2C9, CYP2E1, CYP4A11, CYP4F3, DHX58, DPYS, EFHD2, EHD1, ELF4, ELL, F11, F2, F5, F9, FCGRT, FGA, FGB, FGG, FGL1, FOSL2, FTCD,
FURIN, GAA, GBP2, GK, GLYCTK, GPR84, GRAMD1A, GRN, GYS2, H6PD, HAO1, HCK, HELZ2, HGD, HP, HPR, HPX, HSD17B6, ICAM1, IER3, IFNGR2, IGF2R, IL13RA1, IL1RN, IL6R,
IRAK2, ISY1-RAB43, ITGAX, ITIH1, ITIH3, ITIH4, KCNQ1, KHNYN, LILRB2, LILRB3, LITAF, LRG1, LRP10, LYN, MAN2B1, MAPKAPK2, MAT1A, MBL2, MGAT1, MST1, MTND4P20, MYO9B, NADK, NAMPT, NCF2,
NFKB1, NFKB2, NINJ1, NOD2, NUCB1, OGFR, ORM1, ORM2, OSCAR, PAH, PFKFB3, PIK3AP1, PIK3R5, PILRA, PIM3, PLAUR, PLEKHO2, PLG, POR, PRKCD, PROC, PSAP, RELB, RNF19B, RP5-966M1.6,
RXRA, SAA4, SBNO2, SEC16B, SECTM1, SERPINA1, SERPINF2, SIGLEC1, SIGLEC9, SIRPA, SLC15A3, SLC22A1, SLC25A47, SLC2A2, SLC43A2, SLCO1B1, SOCS3, SOD2, SPI1, SQOR, SRC, STAT6, STK40, STX11, STXBP2,
TCIRG1, TDO2, TGOLN2, THEMIS2, TICAM1, TLR2, TLR8, TMBIM1, TMEM127, TNFAIP2, TNFRSF1A, TNFRSF1B, TNIP1, TOM1, TRAF1, TREM1, TRIM25, TYMP, UGT2B10, UGT2B7, UNC93B1, UROC1, VASP, VNN1, ZC3H12A
